Organism: Mus musculus
Source: TransmiR v3, ChIP-seq

Level 1: binding at a predicted promoter (5):
mmu-mir-7039, mmu-mir-6236, mmu-mir-12197, mmu-mir-484, mmu-mir-101c

Level 2: binding at a promoter supported by high-throughput data (4):
- mmu-mir-6405
- mmu-mir-6984
- mmu-mir-7031
- mmu-mir-7043

Transcription factor: Brca2 (breast cancer 2, early onset)
